# dentin dysplasia type IA

Organism: Drosophila melanogaster
Source: Alliance of Genome Resources disease annotations
Evidence codes: IEA electronic annotation

A dentin dysplasia characterized by oligodontia, microdontia with very globular and malformed teeth and incisal notches, taurodontism of the molar teeth, and short roots that has material basis in homozygous mutation in the SMOC2 gene on chromosome 6q27.

Associated genes (1):
- magu (magu): implicated via orthology, IEA based on SMOC2 (Hsa)

Identifier: DOID:0070704
Synonyms: atypical dentin dysplasia due to SMOC2 deficiency; DENTIN DYSPLASIA, SHIELDS TYPE I; dentin dysplasia type 1; dentin dysplasia type I; DENTIN DYSPLASIA, TYPE IA; dentin dysplasia type I, with extreme microdontia and misshapen teeth
Parent terms: is a autosomal recessive disease; is a dentin dysplasia
